# PSMD13

Organism: Homo sapiens
Source: Harmonizome dataset Pathway Commons Protein-Protein Interactions
Set type: interacting protein
Association: protein-protein associations from low-throughput or high-throughput protein-protein interaction data
Measurement: association by data aggregation

proteasome (prosome, macropain) 26S subunit, non-ATPase, 13. The 26S proteasome is a multicatalytic proteinase complex with a highly ordered structure composed of 2 complexes, a 20S core and a 19S regulator. The 20S core is composed of 4 rings of 28 non-identical subunits; 2 rings are composed of 7 alpha subunits and 2 rings are composed of 7 beta subunits. The 19S regulator is composed of a base, which contains 6 ATPase subunits and 2 non-ATPase subunits, and a lid, which contains up to 10 non-ATPase subunits. Proteasomes are distributed throughout eukaryotic cells at a high concentration and cleave peptides in an ATP/ubiquitin-dependent process in a non-lysosomal pathway. An essential function of a modified proteasome, the immunoproteasome, is the processing of class I MHC peptides. This gene encodes a non-ATPase subunit of the 19S regulator. Two transcripts encoding different isoforms have been described. [provided by RefSeq, Jul 2008] (NCBI Entrez Gene Database, 5719)

Genes (1665):
CTPS1 CSNK2A1 LRRC59 NDUFA5 ATP2B3 CBX3 ZBTB7C FHOD1 PPIH VAMP8 PELP1 RBM45 RBM10 PSMB5 ALDH3A2 CLNS1A PAICS AK2 THRAP3 BTRC PSMD3 ITGAV ACTR2 APBB1IP ERCC6L
PRKCSH PRRC2C LARS1 SNRPB2 MRTO4 RPL8 TTLL12 LDLRAP1 POLR1A MELK NQO1 IPO4 PPIL1 PDCD6IP PARVB LSM12 MSH6 GRWD1 TIMM50 NRDC HTATSF1 BCAS2 AARS1 GP1BB EBNA1BP2
WASHC5 NUP210 MYO1F GSDME ATP6V1A SREK1 RPA1 GOLGA7 IST1 POGZ RRBP1 GDI2 PSMD1 RPS12 PKP3 KCTD12 GSPT1 ACTN3 PRMT1 UBAP2L SCAF8 ALDH18A1 RAD23B IK RPN1
GEMIN6 CUL4A PPP2CB INSIG2 ARG1 FYTTD1 MCM6 RPE65 EXOC3 PMVK EIF3B GTF2B RPS20 SFI1 IDI1 ADK PCBP1 PWP1 HIP1R SCFD2 SRRM1 KANK2 RELA RACK1 TUBB4A
ALDOA ANAPC11 PPP1CC PSMA6 RPS9 MCM4 NUP155 FLNA CTSH RFC2 SEPTIN2 NAP1L1 TCP1 DNM2 COPB1 EXOC2 BUB3 SHROOM3 KRT19 PTPN11 ATAD3C PPP2CA ERGIC3 DDB1 STRAP
H3-4 XRCC4 FZR1 PRPS2 FUS SNRPD1 IPO5 TCERG1 SYMPK DDX46 EXOSC6 DECR1 ALYREF INTS1 CARS1 PLRG1 CCNE2 CDK3 JUP KLHL12 TRIM21 PDAP1 ARHGEF1 SNX2 ATP5F1A
BUB1B CLIC2 ADAMTSL4 TPM3 MCRS1 ACTN4 MTA3 KIF5A UBE2M RPL10A HNRNPM APOBEC3C MIF GNB3 DMAP1 KIF11 LRRC8C STRN4 HDAC6 RTCB RAD21 HNRNPL SNAPC4 STAB1 ELAVL1
GTF2I EIF3K EHD4 SDHA TP53BP1 SNRPA1 EIF3D EEF1B2 PAAF1 CNBP SMARCA2 PRP4K ACTL6A ATP1A3 KIF27 TUBA4A PIM1 CAPN1 AKR7A2 HSPE1 SNX3 RAB5C SHOC2 SRSF11 SRM
MDN1 CAPG PRMT5 RPL13 NCAPD2 DDX41 RAB10 TUBGCP4 PKN2 HBS1L RPSA PKN1 DHCR24 RXRB VRK1 SNRPB EPB41L3 MAP2K2 UBA1 ACAT1 SNUPN RPL21 IDH1 TRRAP RPL27A
NPM1 GNA14 INO80C KRT14 STK24 BCAP31 INTS6 COPB2 MED16 GRB2 QKI ERAL1 TFRC AP2A2 EIF5B SEC61B PRKAG1 RAB11B HUWE1 ARCN1 SSB CAPNS1 CAMK1D HNRNPA1 CHI3L1
SF3A3 EHMT1 RPS16 MVP PICALM CDKN2AIP ATP6V1H CHD3 DNM3 TNIK S100A9 INTS8 SNRPF ACTB DDX42 SUMO2 VCP EEF1D XPO1 YEATS4 MRPS6 COMT DDX18 ABCF3 TRMT1L
WDR36 HSPA5 SRP72 SEPTIN9 HARS1 CDC20 NCAPH ATP6V1B2 PELO CWC15 MAGEE2 EIF4A2 GART XRCC5 RPL26 LASP1 IPO7 PSMB4 CKAP5 CSNK1A1 PPP1CA EXOC5 G3BP1 STON2 CTTN
EIF4H STIP1 AP2A1 DYNC1I2 PHB1 RPL29 EPS15L1 EIF3E ATG7 RPL23 CAMK2D TAF15 LENG9 AGPAT5 PDIA4 KIF5B OGDHL EIF2D TNK1 ITCH CTSD CKS1B HNRNPR VPS51 SIK2
CLASP1 ERLIN2 RPS11 RNF11 MAP4 NIPBL VPS28 RING1 NFIC PLK1 STXBP3 SLC2A1 EIF1B CDC27 MACROH2A1 RANBP9 RPS6KA6 SRSF2 EEF1A1 NOP56 HNRNPU CYFIP1 U2SURP SF3A2 INO80D
ACTR8 ERCC1 RPL6 SCYL1 SDCBP GOLGB1 PSMD14 SLC1A5 HBE1 SKP2 HNRNPD BUB1 NQO2 BLM YWHAB TSG101 IKBKE MYH10 OAZ3 ALDH2 POLR3E PDPK1 HMGB2 LRRC40 IPO8
IKBKB RPL7A DTYMK AP2S1 MLEC RPL35 SEM1 AFG2A HELLS COPA CLTB RANBP1 CIRBP NDUFS3 RPS6KA3 ARPC4 TMED10 DSC1 PAFAH1B3 MYL4 TUBA1C ATP1A1 PSMC5 RPLP1 NAPG
ACIN1 ITGB2 KIFBP BLVRB EIF4E EMG1 PTGES3 GLRX3 NUMB TMED9 DHX9 MRPS34 SNRPD3 MCM3 PDHB DYNC1LI1 BRIX1 DDX19A PSMC3 MAP2K4 DCTN2 CPSF7 TRUB1 NR2F6 PTPN23
DRG1 HNRNPF AZI2 ARHGEF7 STAG1 CORO7 CAPN2 TUBB1 SNAP23 MTHFD1 SRSF4 EPRS1 MRE11 PUF60 TLN2 CORO1B FN1 UBE2L3 MARK2 CTPS2 GMPS RAB7A NUMA1 ETV6 ADRM1
ORC2 STAT5B VPS33B ACACA DHX15 RPS6KA2 GFPT1 HNRNPH1 HSPA6 KRT18 AP2B1 KPNA1 HLA-B RPS5 MEMO1 LAMB2 TOX4 ATRX BAG2 PDHA1 INTS12 ZYX UCK2 LMAN2 CORO1C
PRKAA2 GNAI3 NELFB RPS6 AKAP8 GEMIN4 ATAD3A CHD8 FUBP3 RAD50 DDX1 PFN1 RANBP2 VCAM1 PAFAH1B2 RPS28 SLC25A13 RCOR1 PSMD10 CAMK2G HNRNPH3 AXIN1 CLIC5 GH1 IGF2BP1
PIK3R4 RPS23 GTPBP1 FDFT1 PSMA8 RFC4 TMOD3 ELOC SIK3 KRT17 FEN1 MRPS28 ANLN PNN TIAL1 VASP PRKAG2 INTS13 RPS15 EXOC7 HNRNPK PSMB7 UBD RCC1 UPF1
LMNA KRT15 ADNP DLAT GEMIN5 HADHB ALDH1B1 PUM2 DHX30 MAP1B FKBP8 EIF4A3 CFL1 DNM1 ASNS GRK3 ACSM3 RAC1 RUVBL1 H2AC1 SLC25A5 KCMF1 SNW1 ACP1 IPO9
MBNL1 ITPK1 PIGK PPT1 RPL15 PDCD10 PPL SNRPA AKR1C1 NOP58 CDK12 HBG1 INPPL1 ETF1 MTA2 GTF3C2 HSPH1 BMP2K DCTN1 MAD2L1 NOMO1 CHD4 EEFSEC ATP1A2 SEPTIN7
DYNLL1 FLOT2 CLP1 LDHA REL DSG1 ERLIN1 HDAC1 SRPRA LSM3 PRKCB ACTC1 RPS4X MAPK8 ATP5PO RAD23A SLIRP NUP214 KIF2C DPF2 GSN PPP2R5E DLD RPL18A CLINT1
EPS8L2 SF3B2 COPS6 HNRNPA2B1 DNAJC7 SUMO1 FASN INO80 GSTO1 PHGDH FBXO22 HSD17B10 TAOK1 POLD1 GCN1 SEC23B ESYT1 CTNNA1 PPP2R1B ATP1A4 PTK2B GULP1 HSP90AA1 CDC5L PRKAA1
FKBP4 NDUFV2 APOE ACOT8 DOCK2 KPNB1 PPP2R5D ECT2 HSP90AB4P MACROD1 GNB1L RPS6KA1 MYH9 PRKDC CCT7 SRP14 PSMA7 EEF1G NUAK1 FIP1L1 MYO1E GTF3C4 TTK DDOST ITSN2
RPL31 LGALS1 TKT DAB2 DNAJA1 MCM7 SERBP1 C1QBP HBA2 KMT2D SGPL1 PRPF8 RBM12 SEC31A PPA2 DYNC1LI2 PRDX1 USO1 SNRNP70 ENAH FANCI EPS15 RPS10 NSUN2 POLR1C
RPL5 CAND1 TXNL1 OAZ1 LARP1 NAA15 NUP93 PA2G4 OXSR1 ELMO2 IGF2BP2 MAGED2 SNRPE ECPAS HIC2 RPS7 PLAA MAP2K3 RFX1 OPLAH PHF5A KRT13 CNOT3 NSF AAK1
COPS5 GNA13 ARPC3 HP1BP3 CCNA1 GSTP1 PRPF40A GARS1 ITGB1 PSMD12 SKP1 ACTBL2 SMARCD1 NDC80 SET CSK TPX2 SNU13 RPS3A VTA1 PSTPIP2 BYSL PDIA6 XRN2 ANXA11
RAB35 PRPF19 ATP4A G6PD LPCAT1 EIF4G2 AFG2B CD2AP DDX23 CCT2 RNH1 DARS1 CRKL PYCR1 GAPDH RIOK1 NUF2 MCM2 HNRNPA3 KRT1 DHX16 NR2F2 SF3B1 CCNT1 FERMT3
NAT10 IMMT TWF1 GATAD2A HIRA KCNQ1 CELF2 RBM15 ATP2A1 MYO15B POLR2C SEC24C CAT NCKAP1L GNL3 TAF9 DNAJC13 FAU H1-5 HSPA4 APC PFKM DNAJC9 MAP3K11 PRICKLE1
CPSF1 DAZAP1 METTL13 EIF3H RPLP2 HBG2 USP15 USP48 SSBP1 DBN1 ZW10 AURKA RPS15A PCNA PPP2R2A ATP5ME AP1B1 UBB CDK9 TUBB4B MARK4 PARP1 CNN2 ARID1A CAPRIN1
PCNT HNRNPA0 DIDO1 XPO5 HSPA8 PSMD11 API5 SSUH2 MTHFD2 HSPA1B IKBKG BZW2 CACYBP UBE2D1 ARF5 HDLBP TMPO MBD3 THAP1 SRP9 KRT77 SMC1A TUBAL3 KTI12 ATP2A3
HSPA9 BOLA2 CNOT1 SLC3A2 EIF2S2 DCLRE1B SUB1 YBX3 XPOT NR2C2 ANXA2 RPL4 SEC22B ASAH1 MAPK14 GAR1 PSMC4 FERMT1 PLIN3 EEF1E1 KPNA2 TUBG1 PPP1CB YBEY H2BC13
ARAP1 AHCY ITGA4 ATP5F1C DNAJB1 EXOSC10 GNAS CAD NUCLEOLIN POLR3D SIN3A MLKL DOCK8 UTP18 DIAPH3 SENP3 HBZ RBM3 PRKN PPIA CUL5 PPID ANAPC2 MRPL43 SMC2
PABPC4 H4C6 APRT PPP2R5B ZCCHC8 CLTC RPLP0 CCNA2 YWHAZ BROX HK2 CYFIP2 RPL32 SRSF9 CARD10 MPP2 MORF4L2 ARFIP1 EXOC4 ATM KNL1 SLC7A5 YWHAH ACTR3 GNAL
DHX8 CPNE3 TUBA3E ACOT13 AIMP1 GRK2 ARF6 ATP2A2 RANGAP1 SF3B4 RPL27 FBL RPS27A STOM ACTG2 VPS36 UBL5 BRD4 VARS1 FLNB HADHA PTBP3 ATL3 EIF3G THOC2
VDAC2 RBM7 DSP IDH2 S100A7 TK1 ANXA7 ALDH1L2 UBE2S RPS24 PSMC2 HSP90AB1 FARSB DNAJA2 BCLAF1 HLTF GLUD1 EMD TNKS FER SUPV3L1 CAP1 WDR33 EIF2B4 SNX12
ATXN2L TRIM28 EXOC1 SNRPD2 GNAT3 PSMA2 PGK1 RPS19 SMARCC2 RAP1B UBE3C STXBP2 SEH1L RBBP4 RPS3 TANK YY1 MARS1 CHCHD3 EWSR1 DDX19B PRPF6 KARS1 ANAPC4 SUPT5H
PSMA3 TGM2 SAR1A RRM1 TUBB8 UMPS CPSF6 SH3BP1 LMNB1 RNPEP EIF4A1 RALY RPS27 RPS14 RPL17 SMC3 VHL SRP19 DDX6 LRPPRC MYO18A MAPK1 BRD8 PIN1 TNPO1
RPS8 PSMD8 RTRAF CCT3 CHERP CCNE1 MYL6 RNF17 UBE2E1 EFTUD2 SMARCAD1 SHC1 H1-10 TARDBP WDR77 LCP1 TNKS2 TGM3 FAM120A NAPA MTREX ILF2 ELOB LYPLA2 RBX1
ATR YES1 RPL18 TRAF6 RPS25 RPL11 COASY PFKL UBA7 GALK1 KRT2 HIP1 SRSF1 S100A8 HSP90AA2P HNRNPH2 NHP2 PRKACB GSK3B TFPT TUBB RBM14 MAP2 SUN2 TBK1
NCAPG MSN EPPK1 XRCC6 KRT6B HEATR3 HSP90AA4P TAF12 CCT6A TUBGCP2 TMED2 TPR TNPO2 SEC63 NTPCR ARGLU1 IKBIP RNF32-DT GSTK1 KRT10 QARS PSMA4 NBN ILF3 CSNK2B
ARHGEF2 PAK1 STX4 GAK RAVER1 PAXIP1 ANKRD17 HMGA1 DDX3X TECR HNRNPAB ANP32B UBE2C TANC2 KLC1 ENO1 YBX1 TLN1 SIPA1 RPS29 MRPL19 AGFG1 NCSTN SRPRB ANAPC10
HAUS7 HSPG2 CHD1L TARS1 SLC25A22 LRBA PLOD1 TBC1D15 NOS2 VCL YARS1 FAF1 KRT16 PSMB3 CPSF4 PPA1 KANSL1 ANAPC5 NFKB2 TRIP12 HAT1 GPRC5A KRT4 IGHG1 ST13
EHD1 CANX OGDH RFC3 KIDINS220 CLGN RPA2 ACOX1 DHCR7 GNA12 DDX21 EIF4G1 SART3 PHB2 SUFU KIF21A CCT4 PABPC1 LIMS1 RPS6KA4 NUDT21 PSMD5 NF1 DIMT1 MATR3
LRRC1 ACTN1 PSMD2 NACC1 RFX5 PDLIM7 SQSTM1 RSU1 SCAMP3 AHNAK SYK ACTR1A RPL19 RBM4 EIF3C HSPA12A CDK1 SFXN3 RBM17 CSE1L PPP2R5A FLNC PLS1 CCT8 CUL4B
RFC5 STAU1 G3BP2 NEK9 RPS21 EIF3L CAPZA1 PBRM1 CDC37 TOP2A CPSF2 ATP2B1 BABAM2 UBE2Q1 PABPN1 TUBA1B DPYSL2 TRAP1 NFRKB DOCK5 POLE WAPL PARP4 TNK2 PLS3
SCCPDH RPS18 TBL1XR1 WIZ ROCK2 KHDRBS1 PES1 EIF2S3 DLST GTF3C1 NUP37 RUVBL2 CBL LRRC47 POLR2A PTBP1 GTF3C5 TIA1 BTAF1 CSDE1 H2AZ2 CUL1 GTF3C3 PSMC6 RNF2
RAC2 ACLY RNF130 TOMM34 PSMB6 GPS2 CNOT10 SCYL2 SMAP2 SEC31B PNP CPNE1 NACA DDX5 SRSF7 USP24 DNM1L PAK2 WDR18 NDUFA2 CNOT11 YWHAE RPS26 DDX47 CAVIN1
PARVA NCOR2 PSMD9 TPP1 KIF4A PDLIM5 VPS33A AMER1 PFKP MYL12B NUP153 YLPM1 CYRIB GFPT2 ARL2 UBL4A RPL13A GTPBP4 SND1 INTS3 SQOR UPF2 YTHDF2 EDC4 RCC2
LYZ FLII CHLSN EZR STK3 SMC4 RPL38 DOCK1 SART1 FAF2 PDCD5 BCL7C COPG1 ALB GYS1 YWHAQ PSMA1 SMARCA4 MED12 SMARCB1 RAN PPM1D RPL36 CSTF3 GATAD2B
PRDX3 KRT80 PGAM5 PFDN2 RPL35A MORF4L1 SFPQ LMO7 PRKACA U2AF1 DYNC1H1 NARS1 POLR2E KHSRP SUGT1 RARS1 U2AF2 SNRNP40 SRP54 ACTG1 ZC3HC1 OLA1 CPSF3 BAZ1A EIF5
ILK H2BC12L DDR1 KTN1 MED12L UBR4 RPL3 YTHDC2 ESYT2 NSUN5 SEC23A CRB1 SYNCRIP GANAB FANCD2 RBBP7 ELF2 SURF4 NUP205 H1-4 PSMD4 MRPS23 PSMG1 LAS1L TAF5L
MOGS GNAO1 RGPD6 PCM1 PCF11 ANXA1 ALAD SRSF3 RBMX NOP2 HECW1 SMARCE1 PSMD7 RNF146 SRSF6 WRNIP1 ABCD1 MAP2K7 PSMA5 CNOT12 KRT8 PIK3R2 RPL14 PPP2R1A MARK3
MLH1 VPS35 PPFIA1 PURA ULK3 NFKB1 NUP107 UQCRC2 UBA52 CUL3 PRPF3 FAR1 KRT7 EIF3A TFAM BZW1 MYBBP1A SMCHD1 IARS1 H2BC11 NRG1 SNRNP200 ACTR5 PUM1 APEH
ANAPC7 MACF1 LYPLA1 CLIC1 DDX20 HSD17B4 TUFM ATP2B4 DDX17 SF1 HEATR1 ORC3 INO80E PCMT1 SMURF2 PRDX2 AFG3L2 CYRIA STAG2 CHEK1 EIF2S1 ACO2 ELP1 COLGALT1 TYMS
BID PSMB2 RPL30 NCBP1 NOLC1 COPE SRPK1 UBC FLG2 STMN1 ZNF638 AP2M1 SUPT16H CLTA CAPZB NCOR1 OTULINL SPR ZMPSTE24 IGF2R M6PR LIMA1 DDX39A IMPDH2 NIBAN1
LUC7L2 EIF3F BRD7 TUBGCP3 RPS6KB2 SPTAN1 SSRP1 RPL28 KRT31 UBA5 CDC16 PABPC3 SMARCC1 BAG6 ANKHD1 RSL1D1 CCAR1 PSME3 HNRNPDL FLOT1 THOC1 KRT78 SCAP USP39 STAT3
KRT5 SDHB ILKAP MAP7 PKM SLC25A24 BRD2 RPL23A SRRM2 CALR NECAP2 SF3A1 TUBB3 USP14 ATP5F1B COPG2 PRKAB1 LANCL1 ABCD3 GALE SAR1B CDC23 AIMP2 CTNND1 FUBP1
KDM1A HSP90AB2P RPS13 ATXN10 OAZ2 RPL37A PAK4 KRT9 STK4 CAMKK2 MDH2 XPO4 DIAPH1 ZWILCH ANAPC1 TNFAIP2 CKAP4 RPL12 GSK3A ESD RAP2B KRT6A CALCOCO2 PRKCD SERPINB8
STRN3 PCBP2 RBBP5 NUDC SMARCA5 ARHGAP4 PSMD6 PSMC1 STK10 SLC25A1 USP10 SCRIB DDX39B CHD7 FES PSMG2 PSME4 RBM39 CHMP4B DEPDC7 CCT5 ANP32A RACGAP1 PI4KA AURKB
UCHL5 RAE1 MAPRE1 UNC45A ARF4 LGALS3BP HRNR MED4 SF3B3 WDR5 PRCC RPL7 TBKBP1 PDCD6 SETX LONP1 SPEN EIF3I LRWD1 TRIP13 DNMT1 LARP4B XPO7 SPTBN1 COPS3
SMN2 TTC9C CDC73 NAA38 ARFGEF2 VPS26A UBN1 CDC26 EPB41 HNRNPC HSPA2 CPT1A MPP1 GNAI2 ACTN2 MAD1L1 RIF1 IQGAP1 KIF5C INO80B HSPD1 GLI3 FSCN1 MCM5 UBE2N
PSMB1 SRSF5 RPS2 ABCE1 PTBP2 HSPB1 NONO XPO6 IDS TOP1 SERPINH1 BABAM1 RPL24 ATAD1 PRR4 CHMP2A NIBAN2 TUBB6 TXN PRKAB2 NELFCD DCD LDHB RAD18 AP3B1
RPN2 MSH2 ITGA5 TFG NDUFS1 SRP68 PRPF4 MCC ATP2B2 EPN1 PLEC VIM HACD3 HDAC2 AQR SLC25A12 TAGLN2 ZNF326 EIF4G3 IGF2BP3 ABCF1 YWHAG CCNB1 RPL22 VAPA
CDK2 HSP90B1 RPL10 SRI HMGB1 AFDN EEF2 MRPL13 PRKCA CARD9 PPP2R5C LPCAT2 VDAC1 NDUFA9 PRDX6

Link: http://www.ncbi.nlm.nih.gov/gene/5719
